# Meckel syndrome 8

Organism: Homo sapiens
Source: Alliance of Genome Resources disease annotations
Evidence codes: IAGP association of genotype and phenotype

A Meckel syndrome that has material basis in an autosomal recessive mutation of the TCTN2 gene on chromosome 12q24.31.

Associated genes (1):
- TCTN2 (tectonic family member 2): implicated, IAGP

Identifier: DOID:0070122
Synonyms: Meckel-Gruber syndrome, type 8; Meckel syndrome type 8; MKS8
Parent terms: is a Meckel syndrome
